ComR/FlhDC/SgrR iModulon
Escherichia coli K-12 MG1655, iModulonDB, dataset precise815

Regulator: ComR or FlhDC or SgrR
Category: Motility
Overlap with the known regulon: precision 70%, recall 15%
Method: independent component analysis of an RNA expression compendium
Expression variance explained: 0.13%

Member genes:
- thiQ (b0066): thiamine ABC transporter ATP binding subunit [Inorganic ion transport and metabolism]
- thiP (b0067): thiamine ABC transporter membrane subunit [Inorganic ion transport and metabolism]
- thiB (b0068): thiamine ABC transporter periplasmic binding protein [Inorganic ion transport and metabolism]
- bhsA (b1112): DUF1471 domain-containing multiple stress resistance outer membrane protein BhsA [Cell wall/membrane/envelope biogenesis]
- fliT (b1926): flagellar biosynthesis protein FliT [Transcription]
- fliJ (b1942): flagellar biosynthesis protein FliJ [Cell motility]
- fliK (b1943): flagellar hook-length control protein [Cell motility]
- yegX (b2102): putative hydrolase [Cell wall/membrane/envelope biogenesis]
- thiD (b2103): bifunctional hydroxymethylpyrimidine kinase/phosphomethylpyrimidine kinase [Coenzyme transport and metabolism]
- thiM (b2104): hydroxyethylthiazole kinase [Nucleotide transport and metabolism]
